# cellular response to glucose starvation

Organism: Candida parapsilosis CDC317
Source: Gene Ontology annotations
Aspect: biological process
Evidence codes: IEA electronic annotation

Any process that results in a change in state or activity of a cell (in terms of movement, secretion, enzyme production, gene expression, etc.) as a result of deprivation of glucose.

Genes annotated directly (2):
- BCY1 (cAMP-dependent protein kinase regulatory subunit): acts upstream of or within, IEA
- FBP1 (fructose 1,6-bisphosphate 1-phosphatase): acts upstream of or within, IEA

Identifier: GO:0042149
Parent terms: is a cellular response to starvation
